Phenotype: protein mislocalized to centromere
Species: Schizosaccharomyces pombe
Database: PomBase single-locus phenotype annotations
Description: A cell phenotype observed in the vegetative growth phase of the life cycle in which a protein that is not normally found at the centromeric region of a chromosome is observed there.
Identifier: FYPO:0001796
Synonyms: ectopic protein localization to centromere; protein mislocalised to centromere; protein mislocalised to centromere during vegetative growth; protein mislocalized to centromere during vegetative growth; protein mislocalized to chromosome, centromeric region
Parent terms: is a mislocalized protein during vegetative growth

Genes whose perturbation gives this phenotype (2):
- sim3 (CENP-A chaperone, NASP family, Sim3): sim3-143 (amino_acid_mutation, Not assayed or wild type, microscopy) PMID:18158900
- cnp20 (centromere receptor protein cnp20): cnp20-14A (amino_acid_mutation, Not assayed or wild type, Epitope-tagged protein immunolocalization experiment data) PMID:34810257
